Organism: Homo sapiens
Source: ChEA3 tissue library, circulatory
Content: genes co-expressed with the factor in samples of this tissue

Co-expressed genes (300):
RIT1, IL5RA, RGS16, TMBIM4, MYNN, B3GALT1, TENT4B, PLEKHF2, RASGEF1B, CHMP1B, C1orf52, PPP1R15B, EIF4E, TNFAIP8, ING1, APOBEC3D, COA6, ETFBKMT, SUMO4, CPNE8, ATP6V0D2, RBM22P2, TTC32, VIL1, MIMS1,
LRTM3, PRXL2C, B3GNT7, SLC7A9, KLRK1, MSR1, BCL11A, CAPN12, CCDC126, AC025335.1, RIC3, RPL23AP87, C5AR1, CDH17, MACC1, TTC22, ZNF280B, SSTR2, IRGM, RP5-994D16.11, ALG14, PLD5, GEMIN6, TDRD12, CMB9-22P13.1,
HUS1, LIN52, CTD-2521M24.4, C16orf54, ST7L, MED21, CNDP1, B3GAT2, FBXO48, ADNP, EAF1, DCP1A, RP11-24B13.2, PHACTR1, GPR157, USP27X, CD3G, TMEM191C, TMEM68, SYT14, RNF2, RPS6KA6, PER2, IGLV2-28, RP11-286N22.8,
EIF4A3P1, RP11-290L1.7, RP11-479A21.1, RP11-506B6.5, RP11-696F10.1, TUBBP11, USP9YP34, PRDM1, OR7E10P, ITPRIPL1, POM121L3P, RP11-221H10.1, NUDT6, LGALS13, ZNG1E, AC109638.1, ZNF286B, SLC24A2, IDO2, PAQR8, NDUFA5P5, SLC30A7, TINCR, PHAX, ZBTB8A,
CGAS, SCIN, KLK11, NUDT19, TMEM209, MIXL1, RP13-93L13.2, PAK1IP1, RP11-294J22.5, UNCX, NOS2P3, RP11-503N18.5, RIC8B, ZNF268, MOBP, ZNF835, FAM76A, NDUFC2-KCTD14, MIR9-1HG, RPP30, SLC25A53, CCNI2, MLLT3, RP6-43L17.1, UBE2V1P8,
WI2-2334D6.1, VRK3, CADM1, DRC9, LAT, BTN3A2, CTD-3051L14.14, AC016694.2, AC069157.1, AC105443.2, AC138517.5, AE000659.41, HNRNPDLP3, IGHV3-79, IGHVII-43-1D, KRTAP19-9P, RABEPKP1, ROBO2P1, RP1-203C2.2, RP11-294C11.9, RP11-355I22.8, RP11-402P6.2, RP11-554D14.3, RP11-989E6.1, RPS26P24,
VDAC1P9, C10orf67, OR7E41P, CFAP251, AC073135.4, ADD2, CEACAM22P, LIPH, PAN3, RP11-361A23.2, AICDA, C2orf68, U2AF1L4, TRAPPC2, CRIPTO3, CRIPT, MIX23, ACSL6, ZBTB8B, NDUFAF4, AC009310.1, C1orf167, MEMO1, CTD-2192J16.17, CCDC170,
ATP5MGP5, MARVELD3, TTLL2, PDGFA, HOATZ, GBP1P1, PTAFR, HYPK, RP11-451G4.2, SLC19A4P, SLC36A2, ARID3A, NOG, KCNJ14, SCYL3, CELF4, STK31, BSND, PTGES3L, ASB8, CDKL1, SLITRK5, RP11-34P1.1, UBE2N, ZC3HAV1,
BCL2L14, UQCRHL, PKD2L2, FAM124A, SPATA4, PCDHA5, CCDC158, RP11-358L22.2, ANKS1B, OR6K4P, RRN3P3, FTLP19, KB-1980E6.2, FAM166AP10, IGHVII-30-1, KIR2DS1, AC005176.2, DCD, PPP3CA, CICP27, MS4A10, ABC7-42418200C9.1, THAP1, CTC-359D24.3, RP11-382D8.5,
ZNF333, EFCAB11, CRPPA, RP11-154D6.2, CEP41, PDZD7, RP11-179A10.2, LYRM4, SDHAF4, CACNA1A, CTSW, DDX52, RP11-687F6.4, PGBD5, RAP2C, CNR2, DCAF4L1, FABP12P1, KB-1183D5.16, RP11-484L7.1, POTEI, SETD4, SNX10, IGHVII-31-1, OR5H8,
RP1-81D8.6, TTC33, FKBP1C, ZNF688, MEFV, KCNG4, ANKRD45, POU2F3, SIX3, KCNJ2, SENP7, RP11-354K4.1, EIF3EP2, DLX6, COX6B1P7, IGKV1D-22, MGAT2P2, GCNT3, RP11-215H18.5, SLC60A2P1, FUT9, ST8SIA4, ARL14EP, CSF2RA, LCMT2,
RP4-810F7.1, VAPA, TMTC3, NR6A1, CTD-2369P2.10, PCDHB1, OR6C75, LL22NC03-24A12.9, COX7B, SDE2, TRA2A, LL0XNC01-177E8.2, ZNF563, AC073055.2, C2orf69, SPATA17, ARHGEF26, OR51E2, AC006509.7, FRMPD1, WIPF3, TMX1, MTPAP, IBA57, PPM1N

Transcription factor: ETV3 (ETS variant transcription factor 3)
